DEFB105A (Homo sapiens): relations recorded in curated interaction databases

DEFB105A interacts with TMEM31 (BioGRID) [PMID 32296183].